Gene list: regulation of cytoplasmic translation (GO:2000765)
Species: Drosophila melanogaster
Database: FlyEnrichr library GO Biological Process GeneRIF
Set type: genes linked to the term through PubMed papers that mention both

Genes (24):
dwg, betaTub97EF, sau, SAK, Jabba, mir-1, eEF1alpha1, grau, fra, Nmnat, Nedd4, Rab1, ana2, Dcr-2, Cyfip, Mef2, shg, Cog7, ZIPIC, Iswi, sturkopf, mEFTu1, Hsc70-4, Cf2
